microRNA set: Meis1
Species: Mus musculus
Database: miEAA, miRTarBase mature

microRNAs (1):
- mmu-miR-1943-5p
